# Rg3

Organism: Homo sapiens
Source: LncTarD

Negatively regulated targets (2):
- CCAT1 (colon cancer associated transcript 1): Colorectal cancer, transcriptional regulation, cell invasion(+);cell migration(+); PMID 30633886
- H19 (H19 imprinted maternally expressed transcript): Ovarian cancer, transcriptional regulation, cell proliferation(-);cell migration(-);cell invasion(-); PMID 34038042
